Organism: Homo sapiens
Source: DSigDB
Evidence: ChEMBL activity

Targets (1):
- KAT2A (lysine acetyltransferase 2A): Potency 22387.2 nM

Compound: PD 146176
